# chitin catabolic process (GO:0006032)

Organism: Drosophila melanogaster
Source: FlyEnrichr library GO Biological Process GeneRIF Predicted zscore
Set type: genes predicted for the term from their co-expression with genes already linked to it

Genes (129):
18w ab Act5C Ance ara ato B-H1 B-H2 bou bowl br Cad96Ca Cad99C CBP CG17919 ci Cirl crb dac Dad dally Dlish Dll dlp dpp
Dredd drl drm ds ec ed Edg84A Egfr elB emc en Eogt esn exp eya eyg Fas3 fj fng ft fw fz2 GEFmeso Gfat1 GILT1
Gli GNBP3 grh grn gukh H15 hbs heph hh hid Hsp27 hth ihog Inx2 Inx3 Kank kkv klar knk LamC lbl Lrt magu mav mew
mirr modSP mth mthl5 N Nep2 nkd noc Nrg Nrx-IV nub numb obst-A ogre pk PKD PlexB Ptp10D qsm rn rols rst salm salr sano
sas sdk Sema2b Ser serp shf shg sinu sn so spz3 ss stan tkv tnc Toll-7 Tollo trn tsl uif vari vg vvl wg wit
wnd Wnt5 zip Zip89B
